Organism: Homo sapiens
Source: miEAA, NPInter mature

microRNAs (16):
hsa-miR-485-3p, hsa-miR-520f-3p, hsa-miR-33b-3p, hsa-miR-335-3p, hsa-miR-20b-3p, hsa-miR-93-3p, hsa-miR-106b-3p, hsa-miR-33a-3p, hsa-miR-155-3p, hsa-miR-373-3p, hsa-miR-6884-5p, hsa-miR-526b-3p, hsa-miR-519d-3p, hsa-miR-140-3p, hsa-miR-106a-3p, hsa-miR-302d-3p

microRNA set: NONHSAG051259
